Phenotype: Macrocephaly at birth
Species: Homo sapiens
Database: Human Phenotype Ontology gene annotations
Description: The presence of an abnormally large skull with onset at birth.
Identifier: HP:0004488
Synonyms: Big cranium present at birth; Big cranium present since birth; Big skull present at birth; Big skull present since birth; Congenital large cranium; Congenital large skull
Parent terms: is a Macrocephaly

Genes with this phenotype in their diseases (11):
- BIN1 (bridging integrator 1): Autosomal dominant centronuclear myopathy (ORPHA:169189, frequent)
- DNM2 (dynamin 2): Autosomal dominant centronuclear myopathy (ORPHA:169189, frequent)
- SLC16A2 (solute carrier family 16 member 2): Allan-Herndon-Dudley syndrome (ORPHA:59, very rare)
- MYF6 (myogenic factor 6): Autosomal dominant centronuclear myopathy (ORPHA:169189, frequent)
- NSD1 (nuclear receptor binding SET domain protein 1): Sotos syndrome (OMIM:117550, 1/1)
- MTMR14 (myotubularin related protein 14): Autosomal dominant centronuclear myopathy (ORPHA:169189, frequent)
- PIGN (phosphatidylinositol glycan anchor biosynthesis class N): Multiple congenital anomalies-hypotonia-seizures syndrome (ORPHA:280633, frequent)
- FOCAD (focadhesin): liver disease, severe congenital (OMIM:619991, 1/14)
- ODC1 (ornithine decarboxylase 1): neurodevelopmental disorder with alopecia and brain abnormalities (OMIM:619075, 1/4)
- CILK1 (ciliogenesis associated kinase 1): Cranioectodermal dysplasia 6 (OMIM:621337, 2/2)
- RYR1 (ryanodine receptor 1): Autosomal dominant centronuclear myopathy (ORPHA:169189, frequent)
